Set: EB1
Species: Homo sapiens
Database: Harmonizome dataset CCLE Cell Line Gene CNV Profiles
Set type: cell line
Association: gene-cell line associations by copy number variation of gene across cell lines
Measurement: copy number variation by microarray

High copy number (11):
SLC37A2, DYNC2I1, THOC3, LOC285074, CRYBB2P1, LRP5L, FOXD4L5, CHRNA7, FOXD4L3, CCND2, ZNG1E

Low copy number (95):
NAMPT POLA1 CENPC ABI3BP ENTPD3 CLEC18B ADAM6 DNAH5 ABCC1 ABCA1 NDNF NOMO2 MIR3150B MIR3150A ENTPD3-AS1 TTTY22 TOMM20 SNORA14B LINC00469 ANO4 CGNL1 KLHL7-DT TPP2 ABCC6P1 BRCA2
DAP3 MSTO2P CLVS1 FGF1 ANKRD31 RPL24 LOC642361 TTTY20 TSPY8 TSPY1 GPR158 FAM197Y5 FAM197Y2 ANKRD30BP2 KLHL6 PRB1 PKD1P1 SLC25A33 GRIK1-AS2 LINC00226 PRAMEF10 PRAMEF4 TCF7L1 ELOVL6 PSG1
TSPY4 TSPY3 FAM30A PSG11 STARD4-AS1 PSG10P PSG2 MYO3A PSG7 PSG6 LOC100289650 CLCC1 UTRN UGT2B28 GRIK1 TTTY13 TRIO RPL23AP7 NOMO3 DSG3 FGF14 PSG5 PGR PDPR DAZ1
ZNF280A ZNF280B LOC648691 PRAME POM121L1P GGTLC2 KIF1B LOC728554 GRIK4 ZFY SRY XGY2 NELL1 CADM2 PCDH11X RPS4Y1 PCYT1B PRKY AMELY LINC00278
